microRNA set: Denr
Species: Mus musculus
Database: miEAA, miRTarBase mature

microRNAs (9):
mmu-miR-1192, mmu-miR-15a-5p, mmu-miR-3097-3p, mmu-miR-3470a, mmu-miR-3470b, mmu-miR-452-3p, mmu-miR-495-3p, mmu-miR-717, mmu-miR-878-3p
